microRNA set: Respiratory System Disease
Species: Homo sapiens
Database: miEAA, HMDD precursor

microRNAs (1):
hsa-mir-425
